Organism: Macaca mulatta
Source: Gene Ontology annotations
Aspect: biological process
Evidence codes: IBA biological aspect of ancestor; IEA electronic annotation

Genes annotated directly: involved in, IEA (152):
ABCA12, ACD, AP1B1, AP1G1, AP1G2, AP1M1, AP1M2, AP1S1, AP1S2, AP1S3, AP2A1, AP2A2, AP2B1, AP2M1, AP2S1, AP3B1, AP3B2, AP3D1, AP3M1, AP3M2, AP3S1, AP3S2, AP4B1, AP4E1, AP4M1,
AP4S1, AP5M1, APPBP2, ARCN1, BCAP29, BCAP31, C16H17orf75, CD74, CHM, CHML, CLTA, CLTB, CLTC, CLTCL1, COG3, COG7, COPA, COPB1, COPB2, COPG1, COPG2, CSE1L, CTTN, EHD1, EXOC6,
EXOC6B, EXPH5, FCHO1, FCHO2, FGF17, GGA1, GGA2, GGA3, GTF2A1L, H9H2V1, HDAC6, IFT27, IPO11, IPO13, IPO4, IPO5, IPO7, IPO8, IPO9, KPNB1, LAPTM5, MLPH, MPDZ, MYRIP, NGFR,
NSF, NUP214, RAB3A, RAB3B, RAB3C, RAB3D, RAMP1, RAMP2, RAMP3, RANBP17, RIMS1, RIMS2, RPH3A, RPH3AL, SAMM50, SAR1A, SAR1B, SEC23A, SEC23B, SEC24A, SEC24B, SEC24C, SEC24D, SEC61B, SEC61G,
SELENOS, SGIP1, SLU7, SNAPIN, SNX1, SNX10, SNX11, SNX13, SNX2, SNX27, SNX33, SNX5, SNX6, SNX9, SORCS2, SRPRA, STON2, STX12, STX18, SYNDIG1, SYTL1, SYTL2, SYTL3, SYTL4, SYTL5,
TGFBRAP1, TMED2, TMED7, TNPO1, TNPO2, TNPO3, TOMM20, TOMM20L, TOMM22, TPR, TSPAN6, TUBA4A, USO1, VAMP7, VPS11, VPS16, VPS18, VPS39, VPS41, VTI1A, VTI1B, WDR11, XPO1, XPO5, XPO6,
XPO7, XPOT

Genes annotated directly: involved in, IBA (49):
ARL14, RAB6B, RAB41, COPZ2, TRIM23, ARF4, RAB23, PICK1, ARFIP2, ARL4A, RAB5B, ARF6, RAB19, LOC709254, ARL4C, RAB28, ARL5A, ARFRP1, ARL5B, SCFD1, RABL2B, RAB20, DNAJC27, LOC114669717, RAB24,
RAB32, SCFD2, VPS45, TICAM2, STXBP3, ARL11, STXBP1, RAB31, ARL4D, IFT22, ARF1, RAB1B, A0A5F7ZJN7, RAB22A, A0A5F7ZLK1, ARF5, ARFIP1, ARL1, ASPSCR1, VPS33A, STXBP2, ARF3, RAB5A, RAB38

Genes annotated directly: involved in, IEA; IBA (19):
VPS26B, STX4, TBC1D13, TMED9, STX5, STX2, VIPAS39, STX11, COPZ1, STX10, STX16, STX6, NAPG, STX17, WLS, NAPA, TMED4, STX3, VPS26A

Genes annotated directly: involved in, IBA; IEA (17):
VPS26C, TMED3, SNX8, UNC93B1, KIF13A, STX7, FAM91A1, STX1B, A0A5F7ZKL9, TMED5, TMED6, STX19, TMED1, RIC1, STX1A, TMED10, NAPB

Further genes annotated to more specific terms (175):
A0A1D5QGH4, ANKLE1, APPL1, APPL2, ATF2, ATP6AP1, BCL3, BLOC1S6, C2CD5, CALR, CAMSAP3, CCHCR1, CLIP3, CLU, DESI1, DLG2, DNAJC15, DNAJC19, DNLZ, E2F3, EGR2, EIF4ENIF1, ELAVL1, F7HB91, FAM53A,
FAM53B, FAM53C, GCC2, GNPTAB, GPN1, GPN3, GRIP1, GRIP2, GRPEL1, GRPEL2, H9H5Q1, HEATR3, HGS, HIKESHI, HSP90AA1, HSPA4, HSPA5, HSPA8, HSPB1, IGF2R, IL33, IMP3, KPNA1, KPNA2, KPNA3,
KPNA4, KPNA5, KPNA6, KPNA7, LAMP2, LONP2, LRRC7, M6PR, MAP1A, MECP2, MMP12, MON1A, MON1B, MON2, MTCH1, MTCH2, NBR1, NEDD4, NETO1, NOTCH1, NPAP1, NPM1, NSG1, NUP107, NUP133,
NUP153, NUP155, NUP160, NUP188, NUP35, NUP42, NUP50, NUP62, NUP85, NUP88, NUP93, NUP98, NUTF2, PEX1, PEX10, PEX12, PEX13, PEX14, PEX16, PEX2, PEX26, PEX3, PEX5, PEX5L, PEX6,
PEX7, PHB2, PIK3R4, PKD1, POM121C, PRICKLE1, PTPN23, PTTG1IP, RAB11A, RAB7A, RAB8B, RAN, RANBP2, RANBP3, RANBP3L, RANBP6, RILPL1, RILPL2, ROMO1, RPAIN, SCARB2, SEC13, SEC61A1, SEC62, SEC63,
SFN, SIRT6, SMURF1, SNAP23, SNF8, SNUPN, SNX16, SORL1, SPAG17, SQSTM1, SRP14, SRP54, STAM, STAT3, STK3, STK4, STRADA, STRADB, TERT, TGFB1, TIMM17A, TIMM17B, TIMM21, TIMM23, TIMM44,
TIMM50, TMCO6, TOMM34, TOMM40, TOMM40L, TOMM7, TOMM70, TRAF3IP2, TRAM1, TRAM1L1, TRAM2, USP9X, VPS25, VPS28, VPS35, VPS36, VPS37A, VPS37B, VPS37C, VPS37D, VPS53, VPS54, VPS8, XPO4, ZFYVE16

GO term: intracellular protein transport
The directed movement of proteins in a cell, including the movement of proteins between specific compartments or structures within a cell, such as organelles of a eukaryotic cell.
Identifier: GO:0006886
Parent terms: is a protein transport; is a intracellular transport; part of intracellular protein localization
Child terms with annotated genes: protein import into nucleus (72); protein export from nucleus (24); protein targeting to vacuole (33); protein transport within lipid bilayer (2); protein transport to vacuole involved in ubiquitin-dependent protein catabolic process via the multivesicular body sorting pathway (6); protein import into peroxisome membrane (5); intracellular protein transmembrane transport (51); misfolded protein transport (1); polyubiquitinated protein transport (1); protein transport along microtubule (9); neurotransmitter receptor transport, postsynaptic endosome to lysosome (1); endosome to plasma membrane protein transport (11); alpha helical protein insertion into mitochondrial outer membrane (3)
